Organism: Homo sapiens
Source: Probes & Drugs

Targets (16):
- GABRG1 (gamma-aminobutyric acid type A receptor subunit gamma1): biochemical pActivity 7.01
- GABRQ (gamma-aminobutyric acid type A receptor subunit theta): biochemical pActivity 7.01
- GABRB2 (gamma-aminobutyric acid type A receptor subunit beta2): biochemical pActivity 7.01
- GABRG2 (gamma-aminobutyric acid type A receptor subunit gamma2): biochemical pActivity 7.01
- GABRA4 (gamma-aminobutyric acid type A receptor subunit alpha4): biochemical pActivity 7.01
- GABRE (gamma-aminobutyric acid type A receptor subunit epsilon): biochemical pActivity 7.01
- GABRA2 (gamma-aminobutyric acid type A receptor subunit alpha2): biochemical pActivity 7.01
- GABRB3 (gamma-aminobutyric acid type A receptor subunit beta3): biochemical pActivity 7.01
- GABRA3 (gamma-aminobutyric acid type A receptor subunit alpha3): biochemical pActivity 7.01
- GABRB1 (gamma-aminobutyric acid type A receptor subunit beta1): biochemical pActivity 7.01
- GABRA5 (gamma-aminobutyric acid type A receptor subunit alpha5): biochemical pActivity 7.01
- GABRA1 (gamma-aminobutyric acid type A receptor subunit alpha1): biochemical pActivity 7.01
- GABRP (gamma-aminobutyric acid type A receptor subunit pi): biochemical pActivity 7.01
- GABRD (gamma-aminobutyric acid type A receptor subunit delta): biochemical pActivity 7.01
- GABRA6 (gamma-aminobutyric acid type A receptor subunit alpha6): biochemical pActivity 7.01
- GABRG3 (gamma-aminobutyric acid type A receptor subunit gamma3): biochemical pActivity 7.01

Compound: PD181308
